Organism: Homo sapiens
Source: PANTHER Pathway, Enrichment Map gene sets

Genes (87):
ADORA1, ADORA2A, ADORA2B, ADORA3, ARHGEF1, BDKRB1, BDKRB2, CACNA1A, CACNA1B, CACNA1E, CHRM1, CHRM2, CHRM3, CHRM4, CHRM5, CLTA, CLTB, CLTC, CLTCL1, DNAJC27, DRD1, DRD2, DRD4, DRD5, GARNL3,
GNA11, GNA14, GNAO1, GNAQ, GNB1, GNB2, GNB3, GNB4, GNG10, GNG12, GNG13, GNG2, GNG3, GNG4, GNG5, GNG7, GNG8, GNGT1, GNGT2, GNRHR, GPR45, GRM1, GRM2, GRM3, GRM4,
GRM5, GRM6, GRM7, GRM8, ITPR1, ITPR2, ITPR3, OPRD1, OPRK1, OPRL1, OPRM1, PLCB1, PLCB2, PLCB3, PLCB4, PRKCA, PRKCB, PRKCD, PRKCE, PRKCG, PRKCH, PRKCI, PRKCQ, PRKCZ, RAP1A,
RAP1B, RAP1GAP, RASGRP1, RASGRP2, RASGRP3, RASGRP4, RHOA, SSTR1, SSTR2, SSTR3, SSTR4, SSTR5

Pathway: Heterotrimeric G-protein signaling pathway-Gq alpha and Go alpha mediated pathway
Identifier: P00027
